Organism: Mus musculus
Source: miEAA, GO Annotations indirect mature

microRNAs (2):
- mmu-miR-124-3p
- mmu-miR-425-5p

microRNA set: 3-methyl-2-oxobutanoate dehydrogenase (2-methylpropanoyl-transferring) activity (GO:0003863)
